# Senior-Loken syndrome 8

Organism: Mus musculus
Source: Alliance of Genome Resources disease annotations
Evidence codes: IEA electronic annotation

A Senior-Loken syndrome that has material basis in homozygous or compound heterozygous mutation in the WDR19 gene on chromosome 4p14.

Associated genes (1):
- Wdr19 (WD repeat domain 19): implicated via orthology, IEA based on WDR19 (Hsa)

Identifier: DOID:0061282
Synonyms: SLSN8
Parent terms: is a Senior-Loken syndrome
